# PMC8025927 F1

Organism: Homo sapiens
Source: Enrichr library PFOCR Pathways 2023
Set type: genes read from a pathway figure of a published paper
Resource: https://pfocr.wikipathways.org/

Genes (10):
APC, AR, CDK1, FSHR, GPR3, KDM1A, NPPC, NPR2, SMAD3, TGFBR2

Study: PMC8025927
